# Ciliated cell, Endometrium

Organism: Mus musculus
Source: CellMarker 2.0
Tissue: Endometrium
Condition: normal

Marker genes (1):
- Foxj1 (forkhead box J1): experiment (PMID 31883834)

Cell Ontology: CL:0000064
Papers: Endometrial Axin2 + Cells Drive Epithelial Homeostasis, Regeneration, and Cancer following Oncogenic Transformation. Cell stem cell 2019 (PMID 31883834)
